Rfx3
Mus musculus, miEAA, TransmiR Transcription factors precursor

microRNAs (111):
- mmu-mir-106b
- mmu-mir-132
- mmu-mir-148b
- mmu-mir-1942
- mmu-mir-1947
- mmu-mir-1950
- mmu-mir-1967
- mmu-mir-1970b
- mmu-mir-1970c
- mmu-mir-207
- mmu-mir-212
- mmu-mir-219a-1
- mmu-mir-219c
- mmu-mir-23b
- mmu-mir-24-1
- mmu-mir-25
- mmu-mir-26b
- mmu-mir-27b
- mmu-mir-2861
- mmu-mir-3069
- mmu-mir-3077
- mmu-mir-3080
- mmu-mir-3083
- mmu-mir-3083b
- mmu-mir-3086
- mmu-mir-3088
- mmu-mir-3095
- mmu-mir-3099
- mmu-mir-30c-1
- mmu-mir-30d
- mmu-mir-30e
- mmu-mir-330
- mmu-mir-339
- mmu-mir-344-1
- mmu-mir-344-2
- mmu-mir-344c
- mmu-mir-3473e
- mmu-mir-3960
- mmu-mir-3971
- mmu-mir-5104b
- mmu-mir-5112
- mmu-mir-5126
- mmu-mir-5619
- mmu-mir-5620
- mmu-mir-6345
- mmu-mir-6369
- mmu-mir-6399
- mmu-mir-6405
- mmu-mir-6418
- mmu-mir-670
- mmu-mir-671
- mmu-mir-681
- mmu-mir-6898
- mmu-mir-6902
- mmu-mir-6905
- mmu-mir-6912
- mmu-mir-692-1
- mmu-mir-6926
- mmu-mir-6929
- mmu-mir-6931
- mmu-mir-6933
- mmu-mir-6934
- mmu-mir-6941
- mmu-mir-6952
- mmu-mir-6966
- mmu-mir-6970
- mmu-mir-6971
- mmu-mir-6975
- mmu-mir-6982
- mmu-mir-6997
- mmu-mir-7000
- mmu-mir-7001
- mmu-mir-7011
- mmu-mir-702
- mmu-mir-7023
- mmu-mir-7028
- mmu-mir-7045
- mmu-mir-7047
- mmu-mir-7049
- mmu-mir-7052
- mmu-mir-7055
- mmu-mir-7059
- mmu-mir-7064
- mmu-mir-7068
- mmu-mir-7070
- mmu-mir-7077
- mmu-mir-7078
- mmu-mir-7079
- mmu-mir-7080
- mmu-mir-7084
- mmu-mir-7087
- mmu-mir-709
- mmu-mir-7118
- mmu-mir-7220
- mmu-mir-7231
- mmu-mir-7237
- mmu-mir-760
- mmu-mir-7663
- mmu-mir-7664
- mmu-mir-7665
- mmu-mir-7666
- mmu-mir-7670
- mmu-mir-7675
- mmu-mir-7a-2
- mmu-mir-8090
- mmu-mir-8094
- mmu-mir-872
- mmu-mir-92b
- mmu-mir-93
- mmu-mir-935
- mmu-mir-9768
